Organism: Bos taurus
Source: Gene Ontology annotations
Aspect: cellular component
Evidence codes: IBA biological aspect of ancestor; IEA electronic annotation; ISS sequence or structural similarity

Genes annotated directly (5):
- PKP4 (plakophilin 4): located in, ISS; IEA
- PLK1 (polo like kinase 1): located in, ISS; IEA
- UNC119 (unc-119 lipid binding chaperone): located in, IEA; ISS | is active in, IBA
- CDC42 (cell division cycle 42): located in, ISS
- CCDC69 (coiled-coil domain containing 69): located in, ISS; IEA

Genes annotated directly: located in, IEA (8):
RIF1, ARL8B, CENPE, KIF20B, KIF14, LUZP1, GEM, CTDP1

Genes annotated directly: is active in, IBA (7):
- AURKA (aurora kinase A)
- AURKB (aurora kinase B)
- BIRC5 (baculoviral IAP repeat containing 5)
- CENPV (centromere protein V)
- MAPRE1 (microtubule associated protein RP/EB family member 1)
- MAPRE2 (microtubule associated protein RP/EB family member 2)
- RACGAP1 (Rac GTPase activating protein 1)

Further genes annotated to more specific terms (5):
EML1 KIF18A KIF18B MAP10 PGRMC1

GO term: spindle midzone
The area in the center of the spindle where the spindle microtubules from opposite poles overlap.
Identifier: GO:0051233
Synonyms: central spindle; spindle equator
Parent terms: is a cellular anatomical structure; part of spindle
Child terms with annotated genes: mitotic spindle midzone (7); meiotic spindle midzone (2)
